Lens subluxation
Homo sapiens, Human Phenotype Ontology gene annotations

Partial dislocation of the lens of the eye.

Identifier: HP:0001132
Synonyms: Partially dislocated lens
Parent terms: is a Ectopia lentis

Genes with this phenotype in their diseases (10):
- ASPH (aspartate beta-hydroxylase): facial dysmorphism-lens dislocation-anterior segment abnormalities-spontaneous filtering blebs syndrome (OMIM:601552, 2/2)
- CBS (cystathionine beta-synthase): Homocystinuria due to cystathionine beta-synthase deficiency (ORPHA:394, frequent); classic homocystinuria (OMIM:236200, 13/19)
- CHRDL1 (chordin like 1): isolated congenital megalocornea (OMIM:309300)
- COL18A1 (collagen type XVIII alpha 1 chain): Knobloch syndrome 1 (OMIM:267750, 11/33)
- COL2A1 (collagen type II alpha 1 chain): Achondrogenesis type 2 (ORPHA:93296, occasional)
- ELP4 (elongator acetyltransferase complex subunit 4): aniridia 2 (OMIM:617141, 1/5)
- LOXL1 (lysyl oxidase like 1): exfoliation syndrome (OMIM:177650)
- P3H2 (prolyl 3-hydroxylase 2): myopia, high, with cataract and vitreoretinal degeneration (OMIM:614292, 3/13)
- PCYT1A (phosphate cytidylyltransferase 1A, choline): Spondylometaphyseal dysplasia-cone-rod dystrophy syndrome (ORPHA:85167, occasional); spondylometaphyseal dysplasia-cone-rod dystrophy syndrome (OMIM:608940, 1/4)
- SALL2 (spalt like transcription factor 2): coloboma, ocular, autosomal recessive (OMIM:216820, 1/3)

Genes in whose patients this phenotype was looked for and not seen (1):
- EMILIN1 (elastin microfibril interfacer 1): arterial tortuosity-bone fragility syndrome (OMIM:620908, 0/3)
